Disease: Hypogonadism and Testicular Atrophy
Species: Homo sapiens
Database: Rat Genome Database disease ontology annotations
Identifier: DOID:9000227
Parent terms: is a hypogonadism
Evidence codes: IAGP association of genotype and phenotype; ISO sequence orthology

Genes annotated directly (6):
- KCNA1 (potassium voltage-gated channel subfamily A member 1): IAGP from ClinVar
- PLEKHG5 (pleckstrin homology and RhoGEF domain containing G5): IAGP from ClinVar PMID:25741868
- POGZ (pogo transposable element derived with ZNF domain): IAGP from ClinVar PMID:25741868
- TAFAZZIN (tafazzin, phospholipid-lysophospholipid transacylase): IAGP from ClinVar PMID:25741868
- TANC2 (tetratricopeptide repeat, ankyrin repeat and coiled-coil containing 2): IAGP from ClinVar PMID:25741868
- TP53 (tumor protein p53): ISO PMID:28834365
